microRNA set: cell dedifferentiation (GO:0043697)
Species: Homo sapiens
Database: miEAA, GO Annotations indirect mature

microRNAs (292):
hsa-let-7a-5p, hsa-let-7b-5p, hsa-let-7c-5p, hsa-let-7d-5p, hsa-let-7e-5p, hsa-let-7f-5p, hsa-let-7g-5p, hsa-let-7i-5p, hsa-miR-1-5p, hsa-miR-103a-3p, hsa-miR-105-5p, hsa-miR-106b-5p, hsa-miR-107, hsa-miR-1179, hsa-miR-1200, hsa-miR-1236-3p, hsa-miR-124-3p, hsa-miR-1252-3p, hsa-miR-126-5p, hsa-miR-1266-3p, hsa-miR-129-2-3p, hsa-miR-129-5p, hsa-miR-1294, hsa-miR-1298-5p, hsa-miR-1303,
hsa-miR-137-3p, hsa-miR-140-3p, hsa-miR-145-5p, hsa-miR-147a, hsa-miR-155-3p, hsa-miR-15a-5p, hsa-miR-15b-5p, hsa-miR-16-5p, hsa-miR-17-3p, hsa-miR-17-5p, hsa-miR-181a-5p, hsa-miR-181b-5p, hsa-miR-181c-5p, hsa-miR-181d-5p, hsa-miR-183-3p, hsa-miR-185-5p, hsa-miR-187-5p, hsa-miR-18a-5p, hsa-miR-191-5p, hsa-miR-192-5p, hsa-miR-193b-3p, hsa-miR-195-3p, hsa-miR-195-5p, hsa-miR-1972, hsa-miR-19b-3p,
hsa-miR-200a-3p, hsa-miR-203a-3p, hsa-miR-203a-5p, hsa-miR-205-5p, hsa-miR-2054, hsa-miR-20a-5p, hsa-miR-20b-3p, hsa-miR-20b-5p, hsa-miR-21-5p, hsa-miR-211-5p, hsa-miR-214-3p, hsa-miR-214-5p, hsa-miR-215-5p, hsa-miR-216b-5p, hsa-miR-218-5p, hsa-miR-219a-1-3p, hsa-miR-219a-2-3p, hsa-miR-219b-3p, hsa-miR-22-3p, hsa-miR-221-3p, hsa-miR-222-3p, hsa-miR-224-5p, hsa-miR-2682-5p, hsa-miR-26a-5p, hsa-miR-26b-5p,
hsa-miR-29a-3p, hsa-miR-29b-3p, hsa-miR-29c-3p, hsa-miR-301a-5p, hsa-miR-301b-5p, hsa-miR-302b-5p, hsa-miR-302c-5p, hsa-miR-302d-5p, hsa-miR-302f, hsa-miR-30a-3p, hsa-miR-30a-5p, hsa-miR-30b-5p, hsa-miR-30c-5p, hsa-miR-30d-5p, hsa-miR-30e-5p, hsa-miR-3130-5p, hsa-miR-3138, hsa-miR-3150b-3p, hsa-miR-3159, hsa-miR-320a-3p, hsa-miR-329-3p, hsa-miR-335-5p, hsa-miR-33a-5p, hsa-miR-340-5p, hsa-miR-342-3p,
hsa-miR-342-5p, hsa-miR-34a-3p, hsa-miR-34a-5p, hsa-miR-34b-3p, hsa-miR-34b-5p, hsa-miR-34c-5p, hsa-miR-3529-5p, hsa-miR-3606-3p, hsa-miR-3613-5p, hsa-miR-3619-5p, hsa-miR-362-3p, hsa-miR-3663-3p, hsa-miR-3664-5p, hsa-miR-3671, hsa-miR-3685, hsa-miR-3688-5p, hsa-miR-371a-5p, hsa-miR-371b-5p, hsa-miR-372-5p, hsa-miR-373-5p, hsa-miR-378a-3p, hsa-miR-378a-5p, hsa-miR-379-5p, hsa-miR-382-3p, hsa-miR-384,
hsa-miR-3911, hsa-miR-3915, hsa-miR-3922-5p, hsa-miR-3927-3p, hsa-miR-3928-3p, hsa-miR-3941, hsa-miR-424-5p, hsa-miR-4251, hsa-miR-4256, hsa-miR-4291, hsa-miR-4310, hsa-miR-4316, hsa-miR-4324, hsa-miR-4326, hsa-miR-4426, hsa-miR-4433a-3p, hsa-miR-4455, hsa-miR-4458, hsa-miR-4482-5p, hsa-miR-4491, hsa-miR-4495, hsa-miR-449a, hsa-miR-449b-5p, hsa-miR-449c-5p, hsa-miR-4500,
hsa-miR-4517, hsa-miR-452-5p, hsa-miR-4524b-3p, hsa-miR-4534, hsa-miR-4641, hsa-miR-4642, hsa-miR-4643, hsa-miR-4647, hsa-miR-4651, hsa-miR-4657, hsa-miR-4662b, hsa-miR-4664-5p, hsa-miR-4680-3p, hsa-miR-4689, hsa-miR-4690-3p, hsa-miR-4693-3p, hsa-miR-4695-5p, hsa-miR-4714-5p, hsa-miR-4717-5p, hsa-miR-4722-5p, hsa-miR-4724-5p, hsa-miR-4731-5p, hsa-miR-4750-3p, hsa-miR-4753-3p, hsa-miR-4753-5p,
hsa-miR-4761-5p, hsa-miR-4784, hsa-miR-4789-3p, hsa-miR-4795-3p, hsa-miR-4796-3p, hsa-miR-4803, hsa-miR-488-5p, hsa-miR-491-3p, hsa-miR-491-5p, hsa-miR-494-3p, hsa-miR-497-5p, hsa-miR-498-5p, hsa-miR-5008-5p, hsa-miR-500b-3p, hsa-miR-501-3p, hsa-miR-502-3p, hsa-miR-504-5p, hsa-miR-506-3p, hsa-miR-5091, hsa-miR-512-5p, hsa-miR-513a-3p, hsa-miR-513c-3p, hsa-miR-5195-3p, hsa-miR-5197-5p, hsa-miR-519d-3p,
hsa-miR-520d-5p, hsa-miR-524-5p, hsa-miR-541-5p, hsa-miR-544b, hsa-miR-548av-5p, hsa-miR-548az-5p, hsa-miR-548c-3p, hsa-miR-548k, hsa-miR-548n, hsa-miR-548t-5p, hsa-miR-548v, hsa-miR-551b-5p, hsa-miR-552-3p, hsa-miR-5583-3p, hsa-miR-5587-5p, hsa-miR-5589-5p, hsa-miR-561-5p, hsa-miR-5682, hsa-miR-5685, hsa-miR-5691, hsa-miR-5692b, hsa-miR-5692c, hsa-miR-571, hsa-miR-5739, hsa-miR-580-3p,
hsa-miR-590-3p, hsa-miR-603, hsa-miR-607, hsa-miR-608, hsa-miR-6132, hsa-miR-615-3p, hsa-miR-616-5p, hsa-miR-6165, hsa-miR-621, hsa-miR-624-5p, hsa-miR-644a, hsa-miR-646, hsa-miR-6515-3p, hsa-miR-670-3p, hsa-miR-6716-3p, hsa-miR-6737-5p, hsa-miR-6747-5p, hsa-miR-6748-5p, hsa-miR-6757-3p, hsa-miR-6761-5p, hsa-miR-6768-5p, hsa-miR-6769a-5p, hsa-miR-6769b-5p, hsa-miR-6782-3p, hsa-miR-6790-3p,
hsa-miR-6801-5p, hsa-miR-6805-3p, hsa-miR-6808-3p, hsa-miR-6809-3p, hsa-miR-6812-5p, hsa-miR-6819-5p, hsa-miR-6821-3p, hsa-miR-6831-5p, hsa-miR-6836-5p, hsa-miR-6838-5p, hsa-miR-6856-3p, hsa-miR-6858-5p, hsa-miR-6868-5p, hsa-miR-6871-3p, hsa-miR-6894-5p, hsa-miR-7152-5p, hsa-miR-7154-3p, hsa-miR-7155-5p, hsa-miR-7157-5p, hsa-miR-744-5p, hsa-miR-758-3p, hsa-miR-761, hsa-miR-765, hsa-miR-766-5p, hsa-miR-767-5p,
hsa-miR-7847-3p, hsa-miR-7849-3p, hsa-miR-7853-5p, hsa-miR-7855-5p, hsa-miR-7973, hsa-miR-8054, hsa-miR-8064, hsa-miR-8082, hsa-miR-8485, hsa-miR-885-3p, hsa-miR-888-5p, hsa-miR-891a-3p, hsa-miR-892b, hsa-miR-922, hsa-miR-93-5p, hsa-miR-942-5p, hsa-miR-98-5p
